Thap1 (THAP domain containing, apoptosis associated protein 1)
Mus musculus, TransmiR v3, ChIP-seq

Level 1: binding at a predicted promoter (6):
mmu-mir-101c, mmu-mir-146b, mmu-mir-1894, mmu-mir-5104b, mmu-mir-6236, mmu-mir-7060

Level 2: binding at a promoter supported by high-throughput data (12):
- mmu-mir-702
- mmu-mir-6970
- mmu-mir-1934
- mmu-mir-6371
- mmu-mir-6947
- mmu-mir-5621
- mmu-mir-1951
- mmu-mir-707
- mmu-mir-7059
- mmu-mir-686
- mmu-mir-6979
- mmu-mir-6971
